microRNA set: Rassf3
Species: Mus musculus
Database: miEAA, miRTarBase mature

microRNAs (2):
mmu-miR-692, mmu-miR-9-5p
